# tetrahydrofolate

Organism: Homo sapiens
Source: Harmonizome dataset GeneRIF Biological Term Annotations
Set type: biological term
Association: gene-biological term associations from literature-supported statements describing functions of genes
Measurement: association by literature curation

Genes (7):
- ACE (angiotensin I converting enzyme)
- CDKN2A (cyclin dependent kinase inhibitor 2A)
- CPB2 (carboxypeptidase B2)
- F5 (coagulation factor V)
- ITGB3 (integrin subunit beta 3)
- KDM1A (lysine demethylase 1A)
- MTHFR (methylenetetrahydrofolate reductase)
